Organism: Mus musculus
Source: MSigDB 2026.2.Mm, GO biological process

Members (324):
2610042L04Rik, Abl1, Acp4, Adar, Adarb1, Adgrb1, Adipoq, Adora2a, Ager, Agt, Aida, Akt1, Akt1s1, Angpt1, Anp32a, Apc, Arrb1, Arrb2, Atg14, Atg5, Bag1, Bag2, Bag5, Bak1, Bax,
Bdkrb1, Bdkrb2, Bex1, Bex2, Bex3, Bex4, Bex6, C9orf72, Cactin, Cadm1, Cadm4, Caml, Capn3, Casp3, Cav1, Cav3, Ccnb1, Cd109, Cd300a, Cdk1, Cdk5, Cdk5rap1, Cdk5rap2, Cdk5rap3, Cdkn1a,
Cdkn1b, Cdkn2a, Cdkn2c, Cdyl, Ceacam1, Cep43, Cep63, Cep78, Cep85, Chmp6, Chp1, Cib1, Cnksr3, Cops9, Coro1c, Crtap, Cry1, Ctdsp1, Ctdsp2, Ctdspl, Ctnnb1, Daxx, Dbndd2, Dcun1d3, Deptor,
Dmtn, Dnaja1, Dnajb2, Dnajc3, Drd1, Drd2, Drd5, Dtnbp1, Dtx3l, Dusp10, Dusp6, Dusp7, Dvl1, Dyrk1a, Dysf, Epm2a, Errfi1, Fabp4, Fbln1, Fbxo5, Fbxo7, Fem1a, Fkbp8, Flcn, Fry,
Fscb, Fxyd1, Fyn, Gadd45a, Gadd45b, Gadd45g, Garem1, Gbp4, Gclc, Gfra2, Ggnbp2, Gnl3l, Gprc5a, Gps2, Grk2, Gsk3b, Gskip, Gstp1, Gstp2, Gtpbp4, Hdac2, Hdac6, Hdac8, Hgf, Hhatl,
Hint2, Hipk3, Hmg20a, Hmg20b, Hmgcr, Hnf1a, Hnf4a, Hspa1a, Hspa1b, Hspa4, Ibtk, Igf1, Igfbp3, Il18, Il2, Il6, Ilk, Impact, Inca1, Inpp5j, Inpp5k, Inppl1, Insm1, Insr, Irf1,
Isg15, Itgb1bp1, Ivns1abp, Jun, Kat2b, Kirrel1, Kirrel2, Klf15, Klhl31, Klhl40, Lats1, Lats2, Lrrk1, Lyn, Mad2l1, Mad2l2, Mapk7, Mapk8ip1, Mapt, Marchf7, Mas1, Men1, Met, Mfsd8, Minar1,
Mir26a-1, Mir26a-2, Mir26b, Mllt1, Mtor, N4bp1, Ncoa7, Nf1, Nf2, Niban1, Nnt, Nolc1, Npm1, Nppa, Nup62, Nxn, Ogt, Oxr1, P3h1, Pabpn1l, Paqr3, Pard3, Pard6a, Park7, Parp10,
Parp14, Pax6, Pbk, Pcp4, Pdcd4, Pebp1, Pecam1, Peli3, Per2, Pias3, Pibf1, Pinx1, Pkia, Pkib, Pkig, Pkn1, Plaa, Plec, Ppargc1a, Ppia, Ppm1e, Ppp1r15a, Ppp1r15b, Ppp4c, Ppp5c,
Prkar1a, Prkca, Prkce, Prkcg, Prkdc, Prkrip1, Prmt3, Prr5l, Psen1, Psen2, Pten, Ptgis, Ptk6, Ptpn1, Ptpn13, Ptpn2, Ptpn22, Ptpn5, Ptpn6, Ptprc, Ptprj, Pycard, Rabgef1, Rasd2, Rassf2,
Rb1, Rela, Rgn, Rgs14, Rpl11, Rpl5, Rps23rg1, Rps3, Rtraf, Samsn1, Senp2, Sfrp1, Sfrp2, Sfrp5, Sh2d1b1, Sh3bp5, Sh3rf2, Shb, Sirt1, Sirt2, Sirt3, Sirt7, Slfn1, Slit2, Smyd3,
Socs1, Socs4, Socs5, Spag9, Spink1, Spopl, Spry1, Spry2, Spry4, Sqstm1, Srcin1, Stk33, Stk38, Suz12, Svbp, Taf7, Tardbp, Tbc1d24, Tfap4, Thy1, Tmed2, Tnfaip3, Tppp, Traf3ip1, Trib3,
Trim21, Trim44, Trp73, Tsc2, Tsg101, Tspo, Ttc36, U2af2, Ubash3b, Ube2b, Ubxn1, Ufl1, Usp4, Usp44, Vps25, Vps28, Wee2, Wnk1, Wnk4, Zbed3, Zc3h12a, Zfp418, Zfyve28, Zgpat

Gene set: GOBP_NEGATIVE_REGULATION_OF_PROTEIN_MODIFICATION_PROCESS
negative regulation of protein modification process
Exact source: GO:0031400
